ZNF764 (zinc finger protein 764)
Homo sapiens, ChEA3, Enrichr query co-occurrence library

Content: the 300 genes that most often appear with the factor in gene lists submitted for enrichment analysis

Co-occurring genes (297):
SRCAP, ZNF747, ZNF48, ZNF689, ZNF768, ZNF688, FOS, PRXL2A, FBRS, PRR14, ZNF785, POLR1G, EGR1, H2AX, VSIG2, PFKFB3, SOX4, DDR2, SEPHS2, CEBPB, SMAD7, HOOK2, TBC1D10B, DCTPP1, DNPEP,
EGR2, FOSL2, ITGAL, SOCS1, ZFP90, WSB1, B3GNT2, NFIL3, CD2BP2, PPP1R15A, ERRFI1, BHLHE40, GC, SBK1, IRF1, TRIB1, NOL4L, PDE4A, ZNF512B, ICAM1, TMEM268, HHAT, SMPD3, PPAN, ZNF771,
TUFT1, BACH2, KEAP1, RABEP2, BCL9L, CCDC86, JUN, AHRR, GMEB2, RAVER1, MLH3, IL15RA, KRI1, BLM, ZFP36L1, CIRBP, SLC7A6, EFNA2, ASXL1, NFKB1, GRWD1, VDR, MELTF, ZMIZ1, INAVA,
NAGLU, FADS1, CBX7, GPR137, HELZ2, EPRS1, ATXN2L, OSER1, PDLIM7, IRF8, BRWD1, ESRRA, PLK1, SNAPC4, ZBTB40, TRPM2, JUNB, PPDPF, DNMT1, S1PR2, ATF4, TMEM132A, SPRED2, KIF21B, FUBP1,
TSPAN14, PTGER4, LFNG, UCKL1, FOXO1, ARHGEF2, TTYH3, KCNH4, MIDN, NDST2, PDPK1, NOTCH1, MRTFA, CELSR3, CEP72, B4GALT7, DBN1, PPIF, P2RY11, S100A10, CDC37, ADO, PSMB8, SEC14L2, MACROD1,
CTIF, STAT1, PDGFB, SLC1A5, P4HTM, TNFAIP3, ERBB2, ORMDL3, FURIN, CENATAC, ZSWIM8, PTPN1, S1PR5, CTDSP1, MEX3A, CAMTA1, TNFRSF14, CXCL2, C2CD2L, LITAF, MXD3, IQCE, TPPP, JDP2, E2F3,
RSL1D1, HIC2, GDF15, INO80, CCDC71, CCDC85B, RGS14, RSBN1, CYTH2, FZR1, CDC25A, NSD1, PRXL2B, GPSM1, S100A11, PRKD2, TSKU, NUPR1, PRMT7, PHLDB1, MACROH2A1, MAP3K8, FOSL1, PRKCD, NCOA3,
ZBTB46, SPHK2, SGF29, SEPTIN1, SMAD3, MRPL4, LAMC1, SHISA5, PSMB9, SBNO2, STAT4, PLAGL2, DNAJB4, ID3, YDJC, JAK2, PPP1R14B, OLFML3, APOLD1, FKRP, CCL2, HSD17B1, TAB1, RMI2, NUDT22,
WDR6, CSTB, LIF, PLAU, IL10RB, STIP1, ARID3A, F11R, ZCCHC24, DIPK1B, SNN, USF1, TDRKH, TRAF3, PER3, B3GALT6, PXDN, STK11, FERMT3, DELE1, STAT3, SF3B1, GLS2, THEM4, SLC44A2,
IRF4, FAM193B, ZDHHC11, RPS6KA4, ITPKA, TNFRSF9, CLN3, ATG4D, LNPEP, DUSP12, DNAJC4, VPS37C, SERBP1, PPP1R12C, MYL11, CPEB4, SEC14L3, TMEM109, HDAC7, GRK6, DCLRE1B, WNT4, RPS19BP1, ABCB1, ADA,
PROCR, HYOU1, GNPDA1, TRPT1, RPAP1, SLC39A8, SLC26A6, CAVIN1, SYNGR1, LIME1, TMEM9, SH2B1, IP6K2, PITX1, AP5B1, STMN3, NGEF, POLR1B, CRTC3, NUCB1, CDKN2D, SLC37A4, CREM, CXCL8, ABCA7,
FLNC, MARS2, HCN3, PHGDH, TNC, PLEKHA4, TYK2, AURKB, TUBD1, ERAP1, HHEX, FKBP2, DEDD, FBH1, RBM17, PMPCA, IFIH1, PHTF1, CELF3, RIPK2, ARHGAP45, IKZF1
